Organism: Homo sapiens
Source: Harmonizome dataset GO Molecular Function Annotations 2023
Set type: molecular function
Association: gene-molecular function associations from curated gene annotations
Measurement: association by literature curation

Genes (26):
ARID5A, EP300, KDM4C, WIPI1, KDM3A, ZBTB7A, PRMT2, KDM5D, PRKCB, RNF6, FOXH1, TRIM68, PKN1, FOXP1, RNF14, KDM1A, CALR, PARK7, NSD1, DDX5, SNW1, TMF1, TGFB1I1, TCF21, SMARCA4,
DAXX

Gene list: nuclear androgen receptor binding
Interacting selectively and non-covalently with an androgen receptor. (Gene Ontology, GO_0050681)
Link: http://amigo.geneontology.org/amigo/term/GO:0050681
